structural constituent of cytoplasmic lattice
Canis lupus familiaris, Gene Ontology annotations

The action of a molecule that contributes to the structural integrity of cytoplasmic lattice of the the mammalian ooplasm.

Identifier: GO:0140094
Parent terms: is a structural molecule activity
Aspect: molecular function
Evidence codes: IEA electronic annotation; ISS sequence or structural similarity

Genes annotated directly (3):
- PADI6 (peptidyl arginine deiminase 6): enables, IEA
- A0A8I3NCT1: enables, IEA
- OOEP (oocyte expressed protein): enables, ISS
